CTCF
Homo sapiens, miEAA, NPInter mature

microRNAs (13):
- hsa-miR-527
- hsa-miR-187-3p
- hsa-miR-590-3p
- hsa-miR-34a-3p
- hsa-miR-34c-3p
- hsa-miR-3127-5p
- hsa-miR-21-3p
- hsa-miR-1283
- hsa-miR-1237-3p
- hsa-miR-518a-3p
- hsa-miR-1229-3p
- hsa-miR-615-3p
- hsa-miR-3163
